Broad-Betalipoproteinemia
Rattus norvegicus, Rat Genome Database disease ontology annotations

Identifier: DOID:9004769
Synonyms: broad beta disease; broad-beta hyperlipoproteinemia
Parent terms: is a hyperlipoproteinemia type III
Evidence codes: ISO sequence orthology

Genes annotated directly (1):
- Apoe (apolipoprotein E): ISO from ClinVar PMID:10432380
